Organism: Homo sapiens
Source: ChEA3 tissue library, lymphatic
Content: genes co-expressed with the factor in samples of this tissue

Co-expressed genes (300):
TNS1, ADRA2C, CEBPD, CPED1, CASKIN2, TIMP3, MAFB, TNXB, KLF9, ITGA8, CXCL12, ETS2, SEMA3D, ANGPTL2, RERG, KLF4, TNS2, ITGB4, CPXM2, ABCA8, PALLD, INMT, HSPB8, CCDC3, CREB5,
ADCY5, MAMDC2, DLC1, SSC5D, PRELP, MXRA8, ID4, HLF, TRIB1, CRISPLD2, THBD, TSPAN7, RND3, FBLN5, RP11-259P15.4, PDK4, CD36, RTN1, CD302, SEMA4C, MYLK, SDK1, STOX2, CRYAB, DAB2IP,
OSBPL1A, ANKDD1A, ADAM33, AOC3, HYAL2, KANK2, TGFBR3, PDGFRA, C1QTNF1, CLEC3B, MAN1C1, PDLIM3, PHYHIP, RASL12, ZDHHC1, CYYR1, APCDD1, C11orf96, PPP1R12B, IGFBP6, ARHGEF40, RNF150, APOLD1, IRAG1, KCNMA1,
CYBRD1, PCDH17, KCNAB1, ARHGAP28, ADAMTS5, PPP1R14A, TMTC1, RBPMS, SHANK3, WSCD1, JDP2, HEPH, SMTN, DTNA, PLEKHH2, FIBIN, PI15, PGM5P4, FILIP1L, PDZRN3, CRTAP, PALM, NFIA, SORBS1, LRP1,
LRIG3, CLIC2, CAMKK2, ZCCHC24, TLE2, SPARCL1, DOK5, TPO, ATP1A2, DPYSL3, NDN, SMARCD3, CNTN1, LHFPL6, CHRDL1, MFAP4, LAMA2, TAMALIN, FHL1, DUSP3, GASK1A, SOD3, CFD, RP11-309L24.6, HSPB7,
CEP112, ITGA7, RAPGEF3, CAP2, ADAMTS1, NTRK3, ADGRL2, ADCY4, DNAJB5, PLPP3, PDGFRB, RP13-228J13.6, DCAF12L1, SNED1, SFRP1, PARM1, SGCE, ACKR3, NEXN, EDIL3, MXRA7, MT1M, ANGPT1, ELN, C1QTNF7,
FCGRT, BOC, GPR17, LGALSL, EFHD1, CCL14, ANGPTL1, MAOB, ALKAL2, CNN1, RNF180, CALD1, FAM110B, JPH2, TEAD3, CASQ2, NFIL3, LIMS2, BCAM, DES, CXCL2, ACKR1, GSTM5, SELP, AQP1,
HGF, TPM2, ROBO3, COL4A6, CNKSR3, PCDH7, EPDR1, HIPK3, ACTA2, ACACB, KCNS2, FSTL1, GADD45B, LRMDA, SERPINA5, TENT5B, RIPPLY2, ITGA1, FERMT2, STAB2, FAXDC2, OSR2, SPEG, PDGFC, SGCA,
LMOD1, MESTP1, SLIT3, COX7A1, EMP1, ITPKC, FSTL3, GAS7, RP11-169D4.3, DAAM2, SLC26A10P, SMOC2, PLN, CSRP1, DBNDD2, TMOD1, PHLDB2, SELENOP, TMEM47, TPM1, MYOCD, LEFTY2, DSTN, RAB3IL1, OR5BP1P,
SLMAP, MYLKP1, FMOD, NOS3, RXRG, ANK2, AP2A2, CSDC2, PDLIM7, ADRA2B, DAB1, PRKAA2, HAPLN2, CPE, PDGFRL, WNT11, EGR1, SVEP1, SOCS3, CCN3, RCAN2, ECM2, INSR, NDST1, RAMP2,
MSRB3, RP11-807H22.6, MRAS, SYNDIG1, AC255361.1, DPT, SCARA5, HIGD1AP11, RP11-481H12.1, FBLN1, NACC2, NOTCH3, HMGCLL1, CHSY1, EDNRA, MYC, C2CD2, ECRG4, OLFML2A, PLVAP, LTBP4, SNCG, AOPEP, ARHGEF25, HSPB3,
MYOC, PITPNM3, MGP, TMEM35A, HEY2, RHOQ, FXYD1, ACTG2, SBSPON, CDH11, HOXC12, LCN6, RAPGEF5, PDZRN4, GAS6, TCEAL4, FOXO3, TACC1, ATF3, COL6A2, LRRC70, OXGR1, GSN, ADGRA2, KCNMB1

Transcription factor: GATA6 (GATA binding protein 6)
